Organism: Homo sapiens
Source: miEAA, GO Annotations indirect mature

microRNAs (64):
hsa-miR-106a-3p hsa-miR-106a-5p hsa-miR-106b-5p hsa-miR-1206 hsa-miR-1243 hsa-miR-1261 hsa-miR-129-1-3p hsa-miR-129-2-3p hsa-miR-1301-3p hsa-miR-130a-3p hsa-miR-130b-3p hsa-miR-148b-3p hsa-miR-151a-3p hsa-miR-17-5p hsa-miR-183-5p hsa-miR-186-5p hsa-miR-20a-5p hsa-miR-20b-5p hsa-miR-26b-5p hsa-miR-301a-3p hsa-miR-301b-3p hsa-miR-3121-5p hsa-miR-3133 hsa-miR-335-5p hsa-miR-365a-3p
hsa-miR-365b-3p hsa-miR-3666 hsa-miR-4266 hsa-miR-4276 hsa-miR-4295 hsa-miR-4463 hsa-miR-4499 hsa-miR-452-3p hsa-miR-454-3p hsa-miR-4633-5p hsa-miR-4641 hsa-miR-4695-5p hsa-miR-4779 hsa-miR-500a-5p hsa-miR-501-5p hsa-miR-5047 hsa-miR-5094 hsa-miR-5190 hsa-miR-519a-3p hsa-miR-519b-3p hsa-miR-519c-3p hsa-miR-519d-3p hsa-miR-526b-3p hsa-miR-532-5p hsa-miR-5583-3p
hsa-miR-5700 hsa-miR-651-5p hsa-miR-6512-3p hsa-miR-6514-3p hsa-miR-6516-3p hsa-miR-6516-5p hsa-miR-6720-5p hsa-miR-6796-3p hsa-miR-6811-3p hsa-miR-7156-3p hsa-miR-9-5p hsa-miR-93-5p hsa-miR-99a-3p hsa-miR-99b-3p

microRNA set: HLA-E specific inhibitory MHC class Ib receptor activity (GO:0062082)
